Set: PECAPJ41CLONED2
Species: Homo sapiens
Database: Harmonizome dataset CCLE Cell Line Gene Expression Profiles
Description: disease: carcinoma, squamous cell (Cell Line Ontology, CLO_0008409)
Set type: cell line
Association: gene-cell line associations by differential expression of gene across cell lines
Measurement: gene expression by microarray

High expression (299):
ZNF410, LRRC72, PANX1, C10orf62, YAP1, LINC00113, LOC100506446, FOLR3, ERO1A, RASGRF1, RPS20, DLGAP5, TRBV10-2, ZSCAN12P1, DCDC2B, FHIP1A, DROSHA, ANKUB1, SNW1, DMRTB1, TRPV5, GUCY2F, BIRC2, FGF23, DYNLT2,
SLC22A12, LOC100506558, ASIP, TBX6, CT62, CFAP300, CRYGN, EDDM3B, RAB12, CEP55, BOD1L2, FAM181A-AS1, KCNA7, PRLH, H2BC3, PCDH15, EIF2AK2, LINC00615, POMT2, ANKRD19P, LYLDT1, DUOXA1, ANKRD30BL, EPSTI1, GPR21,
ERH, ZNF165, LOC646268, MYF5, VTI1B, AMOTL1, TLL2, PTPN5, KIAA1328, LINC00290, ADAM20, ACTN1, WDR87, SAMD9, CRCT1, DLG4, IL5, SAMD15, FGF11, APOF, ISCA2, MAS1, SLC49A3, RNASE7, TRAJ28,
TRIM78P, IFIT2, PNLIP, WFDC5, WNT8B, PTTG1, PSEN1, HERC6, KRT31, ATG14, HTR5A, STYX, TULP1, CFAP251, SLC22A1, EXD2, RNF151, IL17C, BRMS1, ZFAND3, DCAF4L1, BBOF1, TNK1, MROH6, TRAV40,
CDKN3, SPRR2C, LINC00293, ADAM5, RAB38, KCNQ1DN, PERM1, C1orf74, NYAP1, TSPO2, FUT2BP, CDH3, ASIC4, SIGLEC8, GKN1, ACER3, IFIT3, ADRA2B, ALOX12, PRSS54, LOC253044, IZUMO2, LOC283914, CXCL11, TIMM9,
NAA30, KDM6A, HTR3C, KMT5C, RTP3, FCF1, SP110, GMFB, GRID2, CWC15, SCGB1C1, CGRRF1, ISG15, IL13, TMEM123, GPHB5, DIAPH3, IFT54, PARP12, PSD, DDX60L, UPP1, SP100, RHO, GSG1L,
DSCAM, ANO2, LEP, OR2J2, PI16, KRT3, GH2, PDE1B, SYT16, ENTPD5, CRYGD, TP53TG5, SULT1E1, LINC01565, CNGB1, CAMK2A, LIPI, IFI6, STAT2, ZDHHC11, CPNE3, IFNL2, MT4, ASIC5, BIRC3,
TEX26, ACTR10, RTP4, DMP1, NYX, NCF2, FNDC8, ATP6V1D, MTMR12, NPBWR1, LOC100506489, DLL4, DCAF4, THSD4, IFIT1, DAO, RTRAF, SNAPC1, FRMD7, SPEF2, PRRG2, RIGI, IGF2-AS, LOC100507477, APOBEC3A,
FIBP, MX2, APOL2, ZG16, IL36G, MGC15705, LOC100130964, PRX, SPEF1, CST6, OR12D3, LILRA3, CLTRN, LYPD5, IFNL1, SPMIP10, SLC39A9, FGF22, TDRP, FXYD5, SPATA42, LCE2B, MAPK1IP1L, NXPE4, IL34,
LINC01553, FBXO36, LOC148696, CXCL10, IGFALS, CEP57, SPACA1, COL17A1, LOC100131496, SNORA68, PRAMEF11, TMPRSS11D, FBN3, DHRS7, KIR2DL1, OR1D2, MLH3, MPPED1, TMEM212, XG, P2RX2, PYGL, PLEKHG3, CEP43, NEUROG2,
HTR4, AIM2, IFIH1, PDHA2, RSF1, JRKL, IFIT5, POLN, MYL7, ZNF32-AS3, ALX3, KRTAP17-1, CA5A, GOLPH3, TAAR5, TPD52L3, NSAP11, LHPP, SLC2A12, ZNF80, MS4A5, C5orf22, DCAF5, DCD, HROB,
SAXO4, MMP25, C4orf36, CENPA, SERPINA4, IRF6, KRT84, BCAR4, DTX2, ZNF114, HSF2BP, RNF169, SSC4D, CERS3, LOC100130950, DHX58, CASR, TMEM126B, CFAP58, RFPL3, SCGB3A1, ARG1, LINC00851, ZFYVE26

Low expression (210):
ATP5MJ, FMC1, UCMA, ACAD8, FANCF, NDUFB1, LOC339166, ATP5MG, VSTM1, LYSET, NPAT, RTEL1-TNFRSF6B, BRPF1, FAM47A, CDPF1, PACRG, MEIS3, ADRA2A, RNF220, PUS3, XAGE3, SNX4, LOC286437, PCDHAC1, INTS9,
SST, RBM5, MTFR1L, SETD5, UBE4A, PEX11B, BRK1, MADD, RNF126, ST7-AS2, SDHD, SAMM50, TRAPPC4, GON7, MATCAP1, DEFB127, DCAF1, MOGAT2, TECPR1, GPAT4, RBMX, C11orf65, INTS5, ZNF225, CNNM3,
RAF1, TOPBP1, METTL25, ZNF672, BUD13, HPN, MCAT, ZBED4, PLEKHG2, TIA1, SETDB1, TIMM8B, MOAP1, ZNF350, FBXO9, TRIM27, ATP5F1A, TKFC, CRHBP, UBR7, USP19, CHID1, RTL10, UIMC1, CNOT8,
BCL9, MARS2, CD1D, KAT2B, FOLH1, MRPS25, CRLF1, WDR6, AP4M1, RPUSD4, NR2C2, ZNF248, ZNF324, SH3BP5L, FBXO5, MBLAC1, ASTN2, SCAP, NELFCD, ATP6V1A, HMBS, ACBD5, NAIF1, TAF6L, ZNF83,
CSTF1, KLC1, SBF1, DENND4B, KLHL18, NCDN, MBLAC2, MARK3, SLC35A1, TASOR2, MRM3, MKRN2, CCL24, KLHL12, OGDH, KCNAB3, FIZ1, LOC286367, DLAT, CUL2, RNF212, LOC283588, ZNF227, DDX5, ANKRD26,
IP6K1, DCP1A, ZNF668, KTI12, DNAAF11, TOP2B, QARS, TPGS1, CSTF3, C21orf58, TIRAP, PMPCA, CALHM1, SNRK, BCDIN3D, ASB6, KMT2A, DHX30, RPS21, VPS25, PDHB, ASNSD1, CDC123, ADARB1, WDR25,
OR5J2, ZNF341, CIDEA, OXSM, AP1S1, QRICH1, SRSF6, GRM6, LOC648691, WDR20, GOLGA7, SELENOO, CD3D, KRT1, TACR3, SNAPC3, ROMO1, ZC3H14, CDK10, SCAND1, PEX1, DDX19A, CDH7, PMVK, TMEM259,
GTF2I, SUPT7L, KIAA1586, ZNF607, DPY19L2P3, SRSF1, FDX1, H4C3, GLDC, POLR3D, SLC25A20, CAMP, SAC3D1, DCTN6, PPM1M, ZNF44, UBE2E1, RASL10A, ZNF767P, DHRS11, NISCH, MTG2, ZNF33A, SLC18A2, RSAD1,
LOC100130428, HABP2, FLJ45513, ARL15, ZC3H10, FUS, CMC1, CCR4, FECH, TTC31
